Organism: Mus musculus
Source: MouseCyc, ConsensusPathDB

Genes (1):
- Mocos (molybdenum cofactor sulfurase)

Pathway: molybdenum cofactor (sulfide) biosynthesis
